Organism: Canis lupus familiaris
Source: Gene Ontology annotations
Aspect: cellular component
Evidence codes: IBA biological aspect of ancestor; IEA electronic annotation

Genes annotated directly (3):
- JAM2 (junctional adhesion molecule 2): part of, IEA
- CD28 (CD28 molecule): part of, IEA
- JAM3 (junctional adhesion molecule 3): part of, IBA; IEA

Further genes annotated to more specific terms (33):
- COL27A1 (collagen type XXVII alpha 1 chain)
- EMILIN1 (elastin microfibril interfacer 1)
- EMILIN2 (elastin microfibril interfacer 2)
- EMILIN3 (elastin microfibril interfacer 3)
- ITGA1 (integrin subunit alpha 1)
- ITGA10 (integrin subunit alpha 10)
- ITGA11 (integrin subunit alpha 11)
- ITGA2 (integrin subunit alpha 2)
- ITGA2B (integrin subunit alpha 2b)
- ITGA3 (integrin subunit alpha 3)
- ITGA4 (integrin subunit alpha 4)
- ITGA5 (integrin subunit alpha 5)
- ITGA6 (integrin subunit alpha 6)
- ITGA7 (integrin subunit alpha 7)
- ITGA8 (integrin subunit alpha 8)
- ITGA9 (integrin subunit alpha 9)
- ITGAD (integrin subunit alpha D)
- ITGAE (integrin subunit alpha E)
- ITGAL (integrin subunit alpha L)
- ITGAM (integrin subunit alpha M)
- ITGAV (integrin subunit alpha V)
- ITGB1 (integrin subunit beta 1)
- ITGB2 (integrin subunit beta 2)
- ITGB3 (integrin subunit beta 3)
- ITGB4 (integrin subunit beta 4)
- ITGB5 (integrin subunit beta 5)
- ITGB6 (integrin subunit beta 6)
- ITGB7 (integrin subunit beta 7)
- ITGB8 (integrin subunit beta 8)
- ITGBL1 (integrin subunit beta like 1)
- MMRN1 (multimerin 1)
- TNN (tenascin N)
- VTN (vitronectin)

GO term: protein complex involved in cell adhesion
Any protein complex that is capable of carrying out some part of the process of cell adhesion to the cell matrix or to another cell.
Identifier: GO:0098636
Parent terms: is a protein-containing complex
Child terms with annotated genes: integrin complex (27); protein complex involved in cell-matrix adhesion (7)
